Organism: Mus musculus
Source: MSigDB 2026.2.Mm, Mammalian Phenotype Ontology

Members (37):
- Alkbh7 (alkB homolog 7)
- Bbs9 (Bardet-Biedl syndrome 9)
- C1ql4 (complement component 1, q subcomponent-like 4)
- Calm1 (calmodulin 1)
- Ces2a (carboxylesterase 2A)
- Cldn12 (claudin 12)
- Dgki (diacylglycerol kinase, iota)
- Dnmt3a (DNA methyltransferase 3A)
- Eepd1 (endonuclease/exonuclease/phosphatase family domain containing 1)
- Enho (energy homeostasis associated)
- Epm2a (epilepsy, progressive myoclonic epilepsy, type 2 gene alpha)
- Gpr101 (G protein-coupled receptor 101)
- Gpr61 (G protein-coupled receptor 61)
- Hmgcs2 (3-hydroxy-3-methylglutaryl-Coenzyme A synthase 2)
- Hsd17b3 (hydroxysteroid (17-beta) dehydrogenase 3)
- Itih5 (inter-alpha-trypsin inhibitor, heavy chain 5)
- Lep (leptin)
- Lepr (leptin receptor)
- Letmd1 (LETM1 domain containing 1)
- Magel2 (MAGE family member L2)
- Mtmr14 (myotubularin related protein 14)
- Nlrp3 (NLR family, pyrin domain containing 3)
- Otp (orthopedia homeobox)
- Otud3 (OTU domain containing 3)
- Pgap4 (post-GPI attachment to proteins GalNAc transferase 4)
- Plac8 (placenta-specific 8)
- Pnliprp1 (pancreatic lipase related protein 1)
- Pomc (pro-opiomelanocortin-alpha)
- Ppa1 (pyrophosphatase (inorganic) 1)
- Prdx3 (peroxiredoxin 3)
- Prkag2 (protein kinase, AMP-activated, gamma 2 non-catalytic subunit)
- Selenov (selenoprotein V)
- Sln (sarcolipin)
- Tmem18 (transmembrane protein 18)
- Trappc9 (trafficking protein particle complex 9)
- Trp53inp1 (transformation related protein 53 inducible nuclear protein 1)
- Wnt2 (WNT family member 2)

Set: MP_INCREASED_BODY_FAT_MASS
increased physical bulk or volume of fat in the whole body
Exact source: MP:0014142
